positive regulation of intracellular signal transduction
Xenopus laevis, Gene Ontology annotations

Any process that activates or increases the frequency, rate or extent of intracellular signal transduction.

Identifier: GO:1902533
Synonyms: positive regulation of intracellular signaling chain; up regulation of intracellular signal transduction; up regulation of intracellular signaling chain; up-regulation of intracellular signal transduction; up-regulation of intracellular signaling chain; upregulation of intracellular signal transduction
Parent terms: is a positive regulation of signal transduction; is a regulation of intracellular signal transduction
Regulates: positively regulates intracellular signal transduction
Child terms with annotated genes: positive regulation of TOR signaling (22); positive regulation of toll-like receptor 7 signaling pathway (1); positive regulation of toll-like receptor 8 signaling pathway (1); positive regulation of toll-like receptor 9 signaling pathway (1); positive regulation of canonical NF-kappaB signal transduction (34); positive regulation of MAPK cascade (54); positive regulation of small GTPase mediated signal transduction (7); positive regulation of phosphatidylinositol 3-kinase/protein kinase B signal transduction (4); positive regulation of SMAD protein signal transduction (1); positive regulation of stress-activated protein kinase signaling cascade (4); positive regulation of nucleotide-binding domain, leucine rich repeat containing receptor signaling pathway (1); positive regulation of inflammasome-mediated signaling pathway (4); positive regulation of endoplasmic reticulum unfolded protein response (1); positive regulation of signal transduction by p53 class mediator (1); positive regulation of cell cycle checkpoint (2); positive regulation of hypoxia-inducible factor-1alpha signaling pathway (1); positive regulation of SREBP signaling pathway (2); positive regulation of intrinsic apoptotic signaling pathway (3)
Aspect: biological process
Evidence codes: IEA electronic annotation; ISS sequence or structural similarity

Genes annotated directly (1):
- fgf1.L (fibroblast growth factor 1 L homeolog): acts upstream of or within, ISS

Genes annotated directly: acts upstream of or within, IEA (16):
abl1.S, casr.S, efna1.L, efna1.S, grm5.S, jak2.L, lamtor2.L, lamtor2.S, lamtor3.L, lamtor3l.L, mid1.L, plcg2.L, ripk1.L, tab1.L, tab1.S, tlr7.L

Further genes annotated to more specific terms (121):
ltbr.L, mapk8.L, cartptl.S, MGC145330.L, klhl22.L, ern2.S, traf4.L, rell1.S, lamtor4.S, crkl.S, fzd4.S, rell2.L, lpar1.L, extl3.S, rwdd3.L, edar.L, map3k7.S, gpr37l1.S, mak.L, rragd.L, map3k10.L, ikbke.L, brcc3.L, trim32.L, MGC145330.S,
taok1.L, fkbp1a.L, taok1.S, cartptl.L, pik3cg.S, lats2.L, lpar1.S, spring1.S, fbxw7.L, extl3.L, lamtor1.S, abra.L, seh1l.L, brd4.L, tnfrsf19.S, bid.S, crkl.L, mtdh.L, xiap.L, hcst.S, flcn.S, spdyc.L, spring1.L, abra.S, wnt11.S,
pde8a.S, tifa.L, lurap1.S, gadd45g.S, cartpt.L, eda.L, ndc80.S, shoc2.S, rragc.S, wnt11b.L, gpr37.S, pde8a.L, gpr37.L, map2k7.S, fbxw7.S, rraga.S, sh3rf1.S, tbk1.L, terf2ip.L, rragd.S, map2k7.L, akt1.S, rell1.L, eda2r.L, axin1.L,
rela.L, lats2.S, lamtor5.S, mtdh.S, rraga.L, edar.S, klhl22.S, eef1e1.L, tnfrsf19.L, gadd45g.L, myd88.L, taok3.L, slc15a4.L, tlr3.L, map3k7.L, pik3r1.S, gapdh.S, lurap1.L, garem1.L, traf5.L, myd88.S, ern1.S, tpr.S, eda.S, traf2.L,
irak1bp1.S, tmem74b.S, taok2.L, ripk2.S, tifa.S, ripk2.L, tradd.L, ern1.L, gpr137b.L, cd81.L, pik3r5.S, meis3.S, brd4.S, seh1l.S, mul1.L, wdr24.L, gdf6.L, meis3.L, ern2.L, garem1.S, spdyc.S
